# Leukemia_Wilson06_50genes_DifferentialClusterA1

Organism: Homo sapiens
Source: GeneSigDB
Tissue: Leukemia
Study organism: Human
Platform: affy_HG-U95Av2
Source paper: PMID 16597596, TableS1-11

Table S1.1. Genes with differential expression patterns between the VxInsight cluster A and the rest of the cases

Genes (44):
- ABCC2 (ATP binding cassette subfamily C member 2)
- ACSM3 (acyl-CoA synthetase medium chain family member 3)
- AKAP9 (A-kinase anchoring protein 9)
- ANKMY2 (ankyrin repeat and MYND domain containing 2)
- BCLAF1 (BCL2 associated transcription factor 1)
- BST2 (bone marrow stromal cell antigen 2)
- CAPZB (capping actin protein of muscle Z-line subunit beta)
- CASP3 (caspase 3)
- CD74 (CD74 molecule)
- COL4A5 (collagen type IV alpha 5 chain)
- DST (dystonin)
- FOXC1 (forkhead box C1)
- FTO (FTO alpha-ketoglutarate dependent dioxygenase)
- GNPDA1 (glucosamine-6-phosphate deaminase 1)
- GPC4 (glypican 4)
- GPX1P1 (glutathione peroxidase pseudogene 1)
- GSE1 (Gse1 coiled-coil protein)
- HLA-DMA (major histocompatibility complex, class II, DM alpha)
- HLA-DMB (major histocompatibility complex, class II, DM beta)
- HLA-DPA1 (major histocompatibility complex, class II, DP alpha 1)
- HLA-DPB1 (major histocompatibility complex, class II, DP beta 1)
- HLA-DQB1 (major histocompatibility complex, class II, DQ beta 1)
- HLA-DRA (major histocompatibility complex, class II, DR alpha)
- HLA-DRB3 (major histocompatibility complex, class II, DR beta 3)
- IL12A (interleukin 12A)
- IRX5 (iroquois homeobox 5)
- KDM5B (lysine demethylase 5B)
- LTBP1 (latent transforming growth factor beta binding protein 1)
- MARCHF6 (membrane associated ring-CH-type finger 6)
- MEIS1 (Meis homeobox 1)
- MYCN (MYCN proto-oncogene, bHLH transcription factor)
- PARP2 (poly(ADP-ribose) polymerase 2)
- PECAM1 (platelet and endothelial cell adhesion molecule 1)
- PTGER3 (prostaglandin E receptor 3)
- RAB31 (RAB31, member RAS oncogene family)
- RASGRP3 (RAS guanyl releasing protein 3)
- RHOBTB1 (Rho related BTB domain containing 1)
- RYK (receptor like tyrosine kinase)
- SERPINB6 (serpin family B member 6)
- SLC12A2 (solute carrier family 12 member 2)
- SMC4 (structural maintenance of chromosomes 4)
- USP24 (ubiquitin specific peptidase 24)
- WT1 (WT1 transcription factor)
- ZNF43 (zinc finger protein 43)
